Organism: Mus musculus
Source: Gene Ontology annotations
Aspect: cellular component
Evidence codes: IBA biological aspect of ancestor; IEA electronic annotation; ISO sequence orthology

Genes annotated directly (3):
- Irf9 (interferon regulatory factor 9): part of, IEA; ISO
- Stat1 (signal transducer and activator of transcription 1): part of, IBA; ISO
- Stat2 (signal transducer and activator of transcription 2): part of, IBA; ISO

GO term: ISGF3 complex
A transcription factor complex that consists of a Stat1-Stat2 heterodimer and the IRF9 protein.
Identifier: GO:0070721
Synonyms: interferon-stimulated gene factor 3 transcription complex
Parent terms: is a RNA polymerase II transcription regulator complex
